GO term: vesicle transport along microtubule
Species: Sus scrofa
Database: Gene Ontology annotations
Description: The directed movement of a vesicle along a microtubule, mediated by motor proteins. This process begins with the attachment of a vesicle to a microtubule, and ends when the vesicle reaches its final destination.
Identifier: GO:0047496
Synonyms: microtubule-based vesicle localization
Parent terms: is a organelle transport along microtubule; is a vesicle cytoskeletal trafficking
Child terms with annotated genes: plus-end-directed vesicle transport along microtubule (1); synaptic vesicle transport along microtubule (11); retrograde neuronal dense core vesicle transport (1)
Aspect: biological process
Evidence codes: IBA biological aspect of ancestor; IEA electronic annotation; ISS sequence or structural similarity

Genes annotated directly (5):
- CLN3 (CLN3 lysosomal/endosomal transmembrane protein, battenin): involved in, IBA; IEA
- DYNC1I1 (dynein cytoplasmic 1 intermediate chain 1): involved in, IEA
- HTT (huntingtin): involved in, IBA; IEA
- KIF5B (kinesin family member 5B): involved in, IBA; IEA
- RAB1A (RAB1A, member RAS oncogene family): involved in, ISS

Genes annotated directly: involved in, IBA (9):
A0A287AYW1, BICDL1, BICDL2, HAP1, KIF16B, KIF5C, KIFC2, TRAK2, VAMP7

Further genes annotated to more specific terms (13):
AP3B1, AP3D1, AP3S2, BLOC1S1, BLOC1S2, BLOC1S3, BLOC1S4, BLOC1S5, DTNBP1, FYCO1, KIF1C, SNAPIN, TRIM46
